nucleoside triphosphate adenylate kinase activity
Aspergillus nidulans FGSC A4, Gene Ontology annotations

Catalysis of the reaction: nucleoside triphosphate + AMP = nucleoside diphosphate + ADP.

Identifier: GO:0046899
Synonyms: nucleoside triphosphate-adenosine monophosphate transphosphorylase activity; nucleoside-triphosphate-adenylate kinase activity
Parent terms: is a phosphotransferase activity, phosphate group as acceptor; is a nucleobase-containing compound kinase activity
Aspect: molecular function
Evidence codes: IBA biological aspect of ancestor; IEA electronic annotation

Genes annotated directly (1):
- ANIA_00259 (adenylate kinase ADK2): enables, IBA; IEA
